spectrin-associated cytoskeleton
Danio rerio, Gene Ontology annotations

The part of the cytoskeleton composed of spectrin, protein 4.1 and ankyrin. Spectrin-associated cytoskeleton is associated with the plasma membrane.

Identifier: GO:0014731
Parent terms: is a cytoskeleton
Aspect: cellular component
Evidence codes: IEA electronic annotation

Genes annotated directly (3):
- ank1a (ankyrin 1, erythrocytic a): located in, IEA
- ank1b (ankyrin 1, erythrocytic b): located in, IEA
- sptb (spectrin, beta, erythrocytic): located in, IEA
